Organism: Danio rerio
Source: FishEnrichr library Phenotype GeneRIF Predicted zscore
Set type: genes predicted for the term from their co-expression with genes already linked to it

Genes (98):
lfng, fzd7a, shhb, arxa, epha4a, fgfr2, sulf1, myh10, plod1a, gli2b, sox5, nr2f1a, sec31a, ptch2, ephb4b, col4a6, zbtb16a, myo1b, hoxb4a, pou3f2b, vclb, frem1b, her2, amotl2a, fzd2,
gli2a, hey1, greb1, flncb, yap1, cers2b, alcamb, fbn3, ewsr1a, gli1, cdh2, lrp5, dla, shha, fras1, foxc1a, pdgfra, net1, mespbb, fzd8a, kdm6ba, prtgb, wnt3a, meis3, ptch1,
lama1, notch3, znf503, her12, sox9a, hoxd4a, dld, col4a5, lama5, slit3, igf2bp1, isl2a, top2b, boc, tfap2a, frem3, cemip2, nr2e1, neurog1, lamb1a, mdka, ephb4a, mmp15b, cldn5a, efemp2a,
vangl2, col11a2, smyhc1, col18a1a, ajuba, cyp26c1, gatm, cyp2aa9, smo, hes1, cxcl12b, entpd5a, dlc, jam3b, meis1b, dag1, serpinh1b, wnt5b, hoxb1a, hmcn2, egf, nkx6-1, ntn2

Set: optic stalk
